18215311
Homo sapiens, miEAA, miRBase Pubmed precursor

microRNAs (7):
hsa-mir-670 hsa-mir-711 hsa-mir-718 hsa-mir-759 hsa-mir-761 hsa-mir-762 hsa-mir-764
